Gene set: antigen processing and presentation of endogenous peptide antigen via mhc class i via er pathway
Species: Homo sapiens
Database: Harmonizome dataset GO Biological Process Annotations
Description: The process in which an antigen-presenting cell expresses a peptide antigen of endogenous origin on its cell surface in association with an MHC class I protein complex following intracellular transport via an ER pathway. The peptide is typically a fragment of a larger endogenous protein which has been degraded within the cell and becomes associated with the MHC class I molecule in the ER. Class I here refers to classical class I molecules. (Gene Ontology, GO_0002484)
Link: http://amigo.geneontology.org/amigo/term/GO:0002484
Set type: biological process
Association: gene-biological process associations from curated gene annotations
Measurement: association by literature curation

Genes (2):
- TAP2 (transporter 2, ATP binding cassette subfamily B member)
- ABCB5 (ATP binding cassette subfamily B member 5)
